Organism: Homo sapiens
Source: miEAA, NPInter mature

microRNAs (103):
hsa-miR-101-3p hsa-miR-1206 hsa-miR-126-3p hsa-miR-1283 hsa-miR-1287-5p hsa-miR-1297 hsa-miR-1298-5p hsa-miR-1303 hsa-miR-130b-3p hsa-miR-136-3p hsa-miR-137-3p hsa-miR-138-2-3p hsa-miR-143-3p hsa-miR-144-3p hsa-miR-146a-3p hsa-miR-16-1-3p hsa-miR-16-2-3p hsa-miR-181a-3p hsa-miR-181b-5p hsa-miR-181c-3p hsa-miR-181d-5p hsa-miR-183-3p hsa-miR-194-5p hsa-miR-195-3p hsa-miR-216b-5p
hsa-miR-221-3p hsa-miR-222-3p hsa-miR-224-3p hsa-miR-2278 hsa-miR-25-3p hsa-miR-26a-2-3p hsa-miR-26b-3p hsa-miR-300 hsa-miR-302a-3p hsa-miR-302b-3p hsa-miR-302c-3p hsa-miR-302d-3p hsa-miR-302e hsa-miR-302f hsa-miR-3143 hsa-miR-3156-5p hsa-miR-3163 hsa-miR-32-3p hsa-miR-323a-3p hsa-miR-338-3p hsa-miR-363-3p hsa-miR-367-3p hsa-miR-372-3p hsa-miR-373-3p hsa-miR-374a-3p
hsa-miR-381-3p hsa-miR-382-3p hsa-miR-4256 hsa-miR-4262 hsa-miR-4272 hsa-miR-4273 hsa-miR-4275 hsa-miR-4282 hsa-miR-4294 hsa-miR-433-3p hsa-miR-450b-3p hsa-miR-483-3p hsa-miR-513a-3p hsa-miR-513c-5p hsa-miR-514b-3p hsa-miR-520a-3p hsa-miR-520b-3p hsa-miR-520c-3p hsa-miR-520d-3p hsa-miR-520e-3p hsa-miR-520f-3p hsa-miR-524-3p hsa-miR-542-3p hsa-miR-548a-3p hsa-miR-548a-5p
hsa-miR-548b-3p hsa-miR-548c-3p hsa-miR-548d-3p hsa-miR-548e-3p hsa-miR-548f-3p hsa-miR-548g-3p hsa-miR-548h-5p hsa-miR-548i hsa-miR-548j-5p hsa-miR-548n hsa-miR-548t-5p hsa-miR-548w hsa-miR-551b-3p hsa-miR-559 hsa-miR-590-3p hsa-miR-593-3p hsa-miR-603 hsa-miR-605-5p hsa-miR-616-3p hsa-miR-626 hsa-miR-664a-3p hsa-miR-802 hsa-miR-873-5p hsa-miR-888-3p hsa-miR-889-3p
hsa-miR-92a-1-5p hsa-miR-92b-3p hsa-miR-934

microRNA set: NFYB
